regulation of plasma membrane bounded cell projection assembly (GO:0120032)
Danio rerio, FishEnrichr library GO Biological Process 2018

Set type: genes annotated to a Gene Ontology biological process

Genes (22):
- abcc4 (ATP binding cassette subfamily C member 4 (PEL blood group))
- atp6ap1b (ATPase H+ transporting accessory protein 1b)
- atp6v1f (ATPase H+ transporting V1 subunit F)
- capzb (capping actin protein of muscle Z-line subunit beta)
- ezrb (ezrin b)
- fmr1 (fragile X messenger ribonucleoprotein 1)
- gpm6ab (glycoprotein M6Ab)
- grk5l (G protein-coupled receptor kinase 5 like)
- inpp5e (inositol polyphosphate-5-phosphatase E)
- lamb1a (laminin subunit beta 1a)
- nostrin (nitric oxide synthase trafficking)
- pld1a (phospholipase D1a)
- rab5ab (RAB5A, member RAS oncogene family, b)
- sh3yl1 (SH3 and SYLF domain containing 1)
- si:ch211-203d1
- ssh1a (slingshot protein phosphatase 1a)
- ssh1b (slingshot protein phosphatase 1b)
- ssh2a (slingshot protein phosphatase 2a)
- ssh2b (slingshot protein phosphatase 2b)
- twf1b (twinfilin actin-binding protein 1b)
- twf2 (twinfilin actin binding protein 2)
- twf2b (twinfilin actin-binding protein 2b)
